Organism: Homo sapiens
Source: Comparative Toxicogenomics Database

Marker or mechanism genes (30):
- GABBR2 (gamma-aminobutyric acid type B receptor subunit 2): OMIM 188890
- PITRM1 (pitrilysin metallopeptidase 1): PMID 29216386
- CHRNA7 (cholinergic receptor nicotinic alpha 7 subunit): PMID 24289814
- CHRNB3 (cholinergic receptor nicotinic beta 3 subunit): PMID 20418888, 28851948
- LYSMD3 (LysM domain containing 3): PMID 18438686
- DRD2 (dopamine receptor D2): PMID 18579413
- CHRNA6 (cholinergic receptor nicotinic alpha 6 subunit): PMID 20418888, 28851948
- DHRS7 (dehydrogenase/reductase 7): PMID 29216386
- RPTOR (regulatory associated protein of MTOR complex 1): PMID 18438686
- SLC6A3 (solute carrier family 6 member 3): OMIM 188890
- CHRNA4 (cholinergic receptor nicotinic alpha 4 subunit): OMIM 188890
- LHB (luteinizing hormone subunit beta): PMID 12893845
- CHRNA5 (cholinergic receptor nicotinic alpha 5 subunit): PMID 18414406, 18519132, 20372150, 28472521
- CXCL8 (C-X-C motif chemokine ligand 8): PMID 28864214
- AHR (aryl hydrocarbon receptor): PMID 25482063
- MIR218-2 (microRNA 218-2): PMID 28864214
- PHLPP1 (PH domain and leucine rich repeat protein phosphatase 1): PMID 18438686
- CHRNB4 (cholinergic receptor nicotinic beta 4 subunit): PMID 29666375
- DDR2 (discoidin domain receptor tyrosine kinase 2): PMID 29216386
- H19 (H19 imprinted maternally expressed transcript): PMID 32739445
- IL6 (interleukin 6): PMID 28864214
- ARVCF (ARVCF delta catenin family member): PMID 38025780
- HINT1 (histidine triad nucleotide binding protein 1): PMID 20514075
- BDNF (brain derived neurotrophic factor): PMID 17186223, 20418890
- CYP2B6 (cytochrome P450 family 2 subfamily B member 6): PMID 20418888
- PLEKHG1 (pleckstrin homology and RhoGEF domain containing G1): PMID 18438686
- EGLN2 (egl-9 family hypoxia inducible factor 2): PMID 20418890
- CYP2A6 (cytochrome P450 family 2 subfamily A member 6): PMID 11259349, 15564629, 16720336, 20418888, 22569203
- LCP1 (lymphocyte cytosolic protein 1): PMID 18438686
- CHRNA3 (cholinergic receptor nicotinic alpha 3 subunit): PMID 18414406, 20372150, 20418890, 29666375

Therapeutic target genes (1):
- CYP2A6 (cytochrome P450 family 2 subfamily A member 6): PMID 11259349, 15564629, 16720336, 20418888, 22569203

Disease: Tobacco Use Disorder
Identifier: MESH:D014029
